Organism: Xenopus laevis
Source: Alliance of Genome Resources disease annotations
Evidence codes: IEA electronic annotation

Associated genes (1):
- ggcx.L (gamma-glutamyl carboxylase L homeolog): implicated via orthology, IEA based on GGCX (Hsa)

Disease: combined deficiency of vitamin K-dependent clotting factors 1
A hereditary combined deficiency of vitamin K-dependent clotting factors that has material basis in homozygous or compound heterozygous mutation in the GGCX gene on chromosome 2p11.2.
Identifier: DOID:0112173
Synonyms: Factors II, VII, IX, And X, Combined Deficiency Of; Familial Multiple Coagulation Factor Deficiency III; FMFD III; Glutamic Acid, Deficient Gamma-Carboxylation Of; MCFD3; Multiple Coagulation Factor Deficiency III
Parent terms: is a autosomal recessive disease; is a hereditary combined deficiency of vitamin K-dependent clotting factors
